MP_INCREASED_HEART_ATRIUM_SIZE
Mus musculus, MSigDB 2026.2.Mm, Mammalian Phenotype Ontology

increased average size of either one or both of the heart atria compared to the average for a particular population

Exact source: MP:0008725

Members (43):
Adm2, Cox15, Plxnd1, Fbn1, Lbx1, Hif3a, mt-Rnr2, Tnnc1, Sema3d, Rbm20, Pitx2, Lmna, Irx4, Tcf21, Egln1, Pard3, Prickle1, Casq2, Klf3, Cmya5, Foxj1, Micu2, Ncf1, Gata5, Raf1,
Carm1, Ttn, Sbsn, Hras, Ctsl, Chd2, Myl7, Ift172, Rbpms, Zfpm2, Nub1, Mrgprd, Etv6, Myh6, Nos3, Ace, Fgf9, Pikfyve
